urolithiasis
Homo sapiens, Harmonizome dataset GeneRIF Biological Term Annotations

presence of calculi in any part of the urinary system (Mammalian Phenotype Ontology, MP_0005360)

Set type: biological term
Association: gene-biological term associations from literature-supported statements describing functions of genes
Measurement: association by literature curation

Genes (16):
CP, F2, GGCX, HOGA1, HSPG2, IL18, IL1B, IL1RN, IL6, KL, PLAU, SLC26A1, SOD2, SPP1, VDR, VKORC1
